Saguinus imperator: curated Gene Ontology annotations
Source: UniProt-GOA
Evidence codes: ISS sequence or structural similarity

plasma membrane (cellular component, GO:0005886)
- MC1R (Melanocyte-stimulating hormone receptor): located in, ISS
